# Ankib1

Organism: Mus musculus
Source: miEAA, miRTarBase mature

microRNAs (2):
mmu-miR-19b-3p, mmu-miR-541-5p
